# OIT3

Organism: Homo sapiens
Source: miEAA, NPInter mature

microRNAs (22):
- hsa-miR-1183
- hsa-miR-1253
- hsa-miR-1265
- hsa-miR-130b-3p
- hsa-miR-181a-2-3p
- hsa-miR-188-3p
- hsa-miR-200b-3p
- hsa-miR-200c-3p
- hsa-miR-29b-1-5p
- hsa-miR-302a-3p
- hsa-miR-369-3p
- hsa-miR-374a-3p
- hsa-miR-429
- hsa-miR-452-3p
- hsa-miR-498-5p
- hsa-miR-526b-3p
- hsa-miR-548u
- hsa-miR-645
- hsa-miR-875-3p
- hsa-miR-892a
- hsa-miR-941
- hsa-miR-942-5p
